GO0006626 protein targeting to mitochondrion
Homo sapiens, miEAA, miRWalk GO mature

microRNAs (64):
hsa-miR-324-5p, hsa-miR-148b-3p, hsa-miR-99b-5p, hsa-miR-3176, hsa-miR-1226-3p, hsa-miR-455-3p, hsa-miR-652-3p, hsa-miR-196a-5p, hsa-miR-124-3p, hsa-miR-423-5p, hsa-miR-877-3p, hsa-miR-99a-5p, hsa-miR-16-5p, hsa-miR-378a-3p, hsa-miR-32-5p, hsa-miR-93-3p, hsa-miR-92a-3p, hsa-miR-324-3p, hsa-miR-93-5p, hsa-miR-26a-5p, hsa-let-7e-5p, hsa-miR-222-3p, hsa-miR-3619-5p, hsa-miR-1229-3p, hsa-miR-339-5p,
hsa-miR-1260b, hsa-miR-155-5p, hsa-miR-484, hsa-miR-125b-5p, hsa-miR-203a-3p, hsa-miR-615-3p, hsa-miR-375-3p, hsa-miR-34a-5p, hsa-miR-221-3p, hsa-miR-193b-3p, hsa-miR-503-5p, hsa-miR-7-5p, hsa-miR-200a-3p, hsa-miR-215-5p, hsa-miR-423-3p, hsa-miR-320a-3p, hsa-miR-26b-5p, hsa-miR-17-5p, hsa-miR-98-5p, hsa-miR-296-3p, hsa-miR-335-5p, hsa-miR-340-3p, hsa-miR-21-5p, hsa-miR-149-5p, hsa-miR-9-5p,
hsa-miR-29c-3p, hsa-let-7d-5p, hsa-miR-192-5p, hsa-miR-342-3p, hsa-miR-1296-5p, hsa-miR-24-3p, hsa-miR-30a-5p, hsa-miR-1-3p, hsa-miR-744-5p, hsa-miR-18a-3p, hsa-let-7b-5p, hsa-miR-331-3p, hsa-miR-421, hsa-miR-20a-5p
